Pathway: Epinastine H1-Antihistamine Action
Species: Rattus norvegicus
Database: PathWhiz, Enrichment Map gene sets
Identifier: PW062142
Note: members projected from human orthologs

Genes (7):
- Gnaq (G protein subunit alpha q)
- Gnb1 (G protein subunit beta 1)
- Hrh1 (histamine receptor H 1)
- Itpr1 (inositol 1,4,5-trisphosphate receptor, type 1)
- Nfkb1 (nuclear factor kappa B subunit 1)
- Plcb1 (phospholipase C beta 1)
- Prkcb (protein kinase C, beta)
